GO term: extracellular matrix
Species: Gallus gallus
Database: Gene Ontology annotations
Description: A structure lying external to one or more cells, which provides structural support, biochemical or biomechanical cues for cells or tissues.
Identifier: GO:0031012
Synonyms: proteinaceous extracellular matrix
Parent terms: is a external encapsulating structure
Child terms with annotated genes: basement membrane (84); interstitial matrix (69); network-forming collagen trimer (6); specialized extracellular matrix (22); basement membrane/interstitial matrix interface (2)
Aspect: cellular component
Evidence codes: EXP inferred from experiment; IBA biological aspect of ancestor; IDA direct assay; IEA electronic annotation; ISA sequence alignment; ISM sequence model; ISS sequence or structural similarity; RCA reviewed computational analysis; TAS traceable author statement

Genes annotated directly (15):
- TGFBR2 (transforming growth factor beta receptor 2): located in, ISM PMID:12589747
- MMP9 (matrix metallopeptidase 9): is active in, IEA | located in, IEA
- PHOSPHO1 (phosphoethanolamine/phosphocholine phosphatase): is active in, IBA | located in, IDA PMID:16837257; IEA
- COL2A1 (collagen type II alpha 1 chain): located in, EXP PMID:26059120
- COCH (cochlin): is active in, IBA | located in, IEA; ISS
- TGFB3 (transforming growth factor beta 3): located in, IEA; ISS
- AGRN (agrin): located in, TAS PMID:7852425; IEA
- COL6A6 (collagen type VI alpha 6 chain): is active in, IEA
- MEPE (matrix extracellular phosphoglycoprotein): is active in, IBA | located in, IDA (part of shelled egg) PMID:10551857
- ANXA2 (annexin A2): located in, IDA PMID:10956650
- EPYC (epiphycan): is active in, IBA; IEA
- Q9PRS8: located in, IDA PMID:7648490; RCA PMID:15762638
- TGFB2 (transforming growth factor beta 2): located in, ISS; IEA; ISA PMID:10401723
- MMP2 (matrix metallopeptidase 2): is active in, IEA | located in, IDA (part of conotruncus; part of foregut; part of cardiogenic splanchnic mesoderm) PMID:10820319; IEA
- FN1 (fibronectin 1): located in, TAS PMID:15254905; IDA (part of somite; part of dermatome; part of ectoderm) PMID:6998561; IEA

Genes annotated directly: located in, IEA (77):
- PTX3 (pentraxin 3)
- PLA2R1 (phospholipase A2 receptor 1)
- MMP13 (matrix metallopeptidase 13)
- PXDN (peroxidasin)
- LAMB1 (laminin subunit beta 1)
- TECTB (tectorin beta)
- RELL2 (RELT like 2)
- MMP15 (matrix metallopeptidase 15)
- SNED1 (sushi, nidogen and EGF like domains 1)
- WNT2 (Wnt family member 2)
- MFAP5 (microfibrillar associated protein 5)
- SERAC1 (serine active site containing 1)
- E1C5R1
- LOC424473 (hornerin-like)
- HMCN1 (hemicentin 1)
- MMRN2 (multimerin 2)
- MMP27 (matrix metallopeptidase 1)
- MMP24 (matrix metallopeptidase 24)
- TNFRSF11B (TNF receptor superfamily member 11b)
- F3 (coagulation factor III, tissue factor)
- HSD17B12 (hydroxysteroid (17-beta) dehydrogenase 12)
- IHH (indian hedgehog)
- MMP23A (matrix metallopeptidase 23A (pseudogene))
- MMP11 (matrix metallopeptidase 11)
- OMD (osteomodulin)
- ELN (elastin)
- OLFML2A (olfactomedin like 2A)
- LAMA5 (laminin subunit alpha 5)
- LOC428421
- LOC101749214 (uncharacterized LOC101749214)
- COMP (cartilage oligomeric matrix protein)
- NID1 (nidogen 1)
- CPZ (carboxypeptidase Z)
- MMP1 (matrix metallopeptidase 1)
- CILP (cartilage intermediate layer protein)
- SMOC2 (SPARC related modular calcium binding 2)
- GPC3 (glypican 3)
- MRC2 (mannose receptor C-type 2)
- COL6A1 (collagen type VI alpha 1 chain)
- LAMA1 (laminin subunit alpha 1)
- KAZALD1 (Kazal type serine peptidase inhibitor domain 1)
- CLIC3 (chloride intracellular channel 3)
- WNT11 (Wnt family member 11)
- SHH (sonic hedgehog)
- VWC2 (von Willebrand factor C domain containing 2)
- MMP7 (matrix metallopeptidase 7)
- VIT (vitrin)
- MMP10 (matrix metallopeptidase 10)
- WNT6 (Wnt family member 6)
- EGFLAM (EGF like, fibronectin type III and laminin G domains)
- GLG1 (golgi glycoprotein 1)
- CCBE1 (collagen and calcium binding EGF domains 1)
- EGFL6 (EGF like domain multiple 6)
- GPC6 (glypican 6)
- HAPLN1 (hyaluronan and proteoglycan link protein 1)
- CRISPLD2 (cysteine rich secretory protein LCCL domain containing 2)
- MMP28 (matrix metallopeptidase 28)
- BGN (biglycan)
- MRC5 (mannose receptor C-type 5)
- GPC2 (glypican 2)
- SFRP1 (secreted frizzled related protein 1)
- SPON2 (spondin 2)
- ALPL (alkaline phosphatase, biomineralization associated)
- A0A8V0Y120
- TGM2 (transglutaminase 2)
- GPC5 (glypican 5)
- WNT5B (Wnt family member 5B)
- MMP16 (matrix metallopeptidase 16)
- SEL1L (SEL1L ERAD E3 ligase adaptor subunit)
- NID2 (nidogen 2)
- ACAN (aggrecan)
- FRRS1 (ferric chelate reductase 1)
- MRC4 (mannose receptor C-type 4)
- MMP17 (matrix metallopeptidase 17)
- TFIP11 (tuftelin interacting protein 11)
- MRC3 (mannose receptor C-type 3)
- COL4A4 (collagen type IV alpha 4 chain)

Genes annotated directly: is active in, IBA (110):
A0A8V0X8P6 A0A8V0Y7C6 A0A8V0Z362 A0A8V0Z4D6 A0A8V0ZN40 A0A8V0ZNN7 A0A8V0ZPQ0 A0A8V0ZRJ7 A0A8V0ZZW0 A0A8V1A3Y0 A0A8V1A453 A0A8V1A5B4 ADAMTS10 ADAMTS12 ADAMTS13 ADAMTS18 ADAMTS19 ADAMTS20 ADAMTS4 ADAMTS6 ADAMTS7 ADAMTSL1 ADAMTSL2L ADAMTSL3 AHSG
ANGPT1L ANGPT2 ANGPT4 ANGPTL2 ANGPTL3 ANGPTL4 ANGPTL5 ANGPTL7 CCN3 CD163L CHADL COL15A1 COL17A1 COL18A1 COL19A1 COL21A1 COL24A1 COL27A1 COL28A1 COL3A1 COL5A2 COL7A1 COL8A1 COL9A1 COL9A2
COLEC12 CRELD1 CSPG4 CTGFL CYR61 EMILIN2 EMILIN3 F2 FBLN2 FBN2 FCN2 FCN3 FGB FGG FGL2 FRAS1 FREM1 FREM2 FST HPSE HTRA1 ITGA1 LGALS3 LOC100857892 LOC101752065
LOC112530086 LOC112532477 LOC121107687 LOC121113258 LOC416696 LOC424167 LOC427816 LOC430700 LOXL2 LOXL4 LTBP2 MATN2 MATN4 MUC5AC NYX O93526 OGN OTOGL OVOA OVOB PLOD1 PLOD2 PRG4 RARRES2 SCARI94
SPARC SPOCK1 SPOCK2 SSPO THBS4 TIMP2 TIMP3 TIMP4 WISP1 WISP2

Genes annotated directly: is active in, IBA | located in, IEA (57):
- ADAMTS1 (ADAM metallopeptidase with thrombospondin type 1 motif 1)
- ADAMTS14 (ADAM metallopeptidase with thrombospondin type 1 motif 14)
- ADAMTS15 (ADAM metallopeptidase with thrombospondin type 1 motif, 15)
- ADAMTS17 (ADAM metallopeptidase with thrombospondin type 1 motif 17)
- ADAMTS2 (ADAM metallopeptidase with thrombospondin type 1 motif 2)
- ADAMTS5 (ADAM metallopeptidase with thrombospondin type 1 motif 5)
- ADAMTS8 (ADAM metallopeptidase with thrombospondin type 1 motif 8)
- ADAMTS9 (ADAM metallopeptidase with thrombospondin type 1 motif 9)
- ADAMTSL2 (ADAMTS like 2)
- ADAMTSL5 (ADAMTS like 5)
- COL10A1 (collagen type X alpha 1)
- COL1A1 (collagen type I alpha 1 chain)
- COL1A2 (collagen type I alpha 2 chain)
- COL26A1 (collagen type XXVI alpha 1 chain)
- COL4A1 (collagen type IV alpha 1 chain)
- COL4A2 (collagen type IV alpha 2 chain)
- COL4A3 (collagen type IV alpha 3 chain)
- COL4A5 (collagen type IV alpha 5 chain)
- COL4A6 (collagen type IV alpha 6 chain)
- COL5A1 (collagen type V alpha 1 chain)
- COL6A2 (collagen type VI alpha 2 chain)
- COL6A3 (collagen type VI alpha 3 chain)
- ECM2 (extracellular matrix protein 2)
- EFEMP1 (EGF containing fibulin like extracellular matrix protein 1)
- EMID1 (EMI domain containing 1)
- FBLN1 (fibulin 1)
- FBLN5 (fibulin 5)
- FBLN7 (fibulin 7)
- FBN1 (fibrillin 1)
- GFOD2 (glucose-fructose oxidoreductase domain containing 2)
- GPC1 (glypican 1)
- GPC4 (glypican 4)
- LOX (lysyl oxidase)
- LTBP1 (latent transforming growth factor beta binding protein 1)
- MATN1 (matrilin 1, cartilage matrix protein)
- MATN3 (matrilin 3)
- MGP (matrix Gla protein)
- MMRN1 (multimerin 1)
- OC90 (otoconin 90)
- OPTC (opticin)
- OTOG (otogelin)
- PCSK6 (proprotein convertase subtilisin/kexin type 6)
- POSTN (periostin)
- RELN (reelin)
- SPARCL1 (SPARC like 1)
- SPON1 (spondin 1)
- TECTA (tectorin alpha)
- TGFBI (transforming growth factor beta induced)
- TGM4 (transglutaminase 4)
- THBS1 (thrombospondin 1)
- THBS2 (thrombospondin 2)
- THSD4 (thrombospondin type 1 domain containing 4)
- TNC (tenascin C)
- TNN (tenascin N)
- TNR (tenascin R)
- VWA1 (von Willebrand factor A domain containing 1)
- VWF (von Willebrand factor)

Complexes and other annotated entities (1):
- Collagen type II trimer: located in, EXP PMID:26059120

Further genes annotated to more specific terms (63):
A0A8V0ZAN4, A0A8V0ZJ05, A0A8V0ZQJ6, A0A8V1AHK9, A0A8V1AKH8, BCAN, CASK, CCDC80, CD151, COL12A1, COL14A1, COL16A1, COL1A4, COL20A1, COL22A1, COL9A3, DAG1, DLG1, EFNA5, ENTPD2, FBN3, GDF2, HAPLN2, HAPLN4, HSPG2,
IMPG1, IMPG2, ITGA6, LAMA2, LAMA3, LAMA4, LAMB2, LAMB3, LAMB4, LAMC1, LAMC2, LAMC3, LOC101748153, MDK, MFAP1, MFAP2, NCAN, NELL1, NTN1, NTN3, NTN4, NTN4L, P3H2, PAPLN, PRNP,
Q01636, RBP4L, SMOC1, SPOCK3, TF, TINAG, USH2A, VCAN, VWA2, ZP1, ZP2, ZP3, ZP3L2
